Organism: Xenopus tropicalis
Source: Gene Ontology annotations
Aspect: molecular function
Evidence codes: IBA biological aspect of ancestor; IEA electronic annotation

Genes annotated directly (4):
- amh (anti-Mullerian hormone): enables, IBA
- lefty1 (left-right determination factor 1): enables, IEA
- tgfb1: enables, IEA
- tgfb2: enables, IEA

Further genes annotated to more specific terms (3):
tgfbr2l tgfbr3 tgfbr2

GO term: transforming growth factor beta receptor binding
Binding to a transforming growth factor beta receptor.
Identifier: GO:0005160
Synonyms: TGF-beta receptor binding; TGFbeta receptor binding
Parent terms: is a cytokine receptor binding
Child terms with annotated genes: type II transforming growth factor beta receptor binding (1); type I transforming growth factor beta receptor binding (2)
